# miR-136-5p

Organism: Homo sapiens
Source: TargetScan Human 7.2
Method: predicted from conserved seed matches in 3' UTRs; 8mer sites are usually the strongest, then 7mer-m8 and 7mer-A1

Predicted targets whose best site is 7mer-a1 (77):
SP2, TMEM9, OXLD1, GDPD5, KCNK10, SNCB, GATC, RNF121, AZIN1, SEPTIN7, PDK3, CCER1, DNMT3A, CCDC171, LRRC55, DLG3, NOTCH3, NF2, GPC6, CMTR1, PLEKHO1, ZNF638, SRSF9, STRIP2, CASP8,
AGAP2, RGS7BP, GINS1, ADAT2, MIX23, BMPR1A, ENTPD7, CYB5R5, HYPK, TP53RK, KCNJ13, PPARGC1B, CLPP, MAT2B, BMPR2, ZCCHC14, ACSF2, GANAB, TOR1AIP2, RABL3, HHIP, ENTPD1, PRICKLE1, MGRN1, FAF1,
ALPK3, NOVA2, ABHD14B, BCL9L, DMXL1, CCDC180, ELFN2, GPR26, UBTD2, PGBD5, TNPO2, CAND1, CYP3A5, FRK, OCIAD1, TRIM27, BZW1, ADCYAP1R1, LRATD2, SUV39H1, RPRD1A, PAOX, ROCK1, ENSG00000111780, MTDH,
TWNK, PAX6

Predicted targets whose best site is 7mer-m8 (94):
- MOB1B (MOB kinase activator 1B)
- PURB (purine rich element binding protein B)
- PBX3 (PBX homeobox 3)
- CPEB4 (cytoplasmic polyadenylation element binding protein 4)
- DCP2 (decapping mRNA 2)
- NCOA2 (nuclear receptor coactivator 2)
- WDR43 (WD repeat domain 43)
- NRK (Nik related kinase)
- USP37 (ubiquitin specific peptidase 37)
- PARVA (parvin alpha)
- SLC2A8 (solute carrier family 2 member 8)
- ZBTB20 (zinc finger and BTB domain containing 20)
- TET3 (tet methylcytosine dioxygenase 3)
- AKIRIN1 (akirin 1)
- MINDY2 (MINDY lysine 48 deubiquitinase 2)
- MATN1 (matrilin 1)
- GRIK1-AS2 (GRIK1 antisense RNA 2)
- TSC22D2 (TSC22 domain family member 2)
- CPD (carboxypeptidase D)
- LMO4 (LIM domain only 4)
- PRDM6 (PR/SET domain 6)
- PHKA1 (phosphorylase kinase regulatory subunit alpha 1)
- VCP (valosin containing protein)
- AC006486.1
- FOXN2 (forkhead box N2)
- HS3ST1 (heparan sulfate-glucosamine 3-sulfotransferase 1)
- PCTP (phosphatidylcholine transfer protein)
- ETV5 (ETS variant transcription factor 5)
- OTUD3 (OTU deubiquitinase 3)
- NPAS3 (neuronal PAS domain protein 3)
- TMEM196 (transmembrane protein 196)
- ZBTB21 (zinc finger and BTB domain containing 21)
- METTL1 (methyltransferase 1, tRNA methylguanosine)
- ANKRD63 (ankyrin repeat domain 63)
- C5orf24 (chromosome 5 open reading frame 24)
- MSL2 (MSL complex subunit 2)
- HAL (histidine ammonia-lyase)
- UQCC1 (ubiquinol-cytochrome c reductase complex assembly factor 1)
- PEG10 (paternally expressed 10)
- FAM229B (family with sequence similarity 229 member B)
- ACAP2 (ArfGAP with coiled-coil, ankyrin repeat and PH domains 2)
- GRID1 (glutamate ionotropic receptor delta type subunit 1)
- PIP5KL1 (phosphatidylinositol-4-phosphate 5-kinase like 1)
- CNIH4 (cornichon family member 4)
- TNRC18 (trinucleotide repeat containing 18)
- TMEM38B (transmembrane protein 38B)
- B4GALT2 (beta-1,4-galactosyltransferase 2)
- HOXD11 (homeobox D11)
- CALCR (calcitonin receptor)
- DIS3 (DIS3 exosome endoribonuclease and 3'-5' exoribonuclease)
- RYBP (RING1 and YY1 binding protein)
- RPGRIP1L (RPGRIP1 like)
- ZC3H10 (zinc finger CCCH-type containing 10)
- GALNTL6 (polypeptide N-acetylgalactosaminyltransferase like 6)
- ZBTB5 (zinc finger and BTB domain containing 5)
- MLLT11 (MLLT11 transcription factor 7 cofactor)
- ZNF618 (zinc finger protein 618)
- PPP1R18 (protein phosphatase 1 regulatory subunit 18)
- SOCS7 (suppressor of cytokine signaling 7)
- RBMS2 (RNA binding motif single stranded interacting protein 2)
- PBX1 (PBX homeobox 1)
- TAL1 (TAL bHLH transcription factor 1, erythroid differentiation factor)
- CBL (Cbl proto-oncogene)
- PATL1 (PAT1 homolog 1, processing body mRNA decay factor)
- HIPK2 (homeodomain interacting protein kinase 2)
- PAQR3 (progestin and adipoQ receptor family member 3)
- SRSF1 (serine and arginine rich splicing factor 1)
- SUGT1 (SGT1 assembly cochaperone of MIS12 kinetochore complex)
- BTLA (B and T lymphocyte associated)
- MINK1 (misshapen like kinase 1)
- ATXN1L (ataxin 1 like)
- CD163 (CD163 molecule)
- EXPH5 (exophilin 5)
- SP8 (Sp8 transcription factor)
- NANOS1 (nanos C2HC-type zinc finger 1)
- PHEX (phosphate regulating endopeptidase X-linked)
- VCAN (versican)
- ZNF24 (zinc finger protein 24)
- LRIG3 (leucine rich repeats and immunoglobulin like domains 3)
- ANKRD11 (ankyrin repeat domain 11)
- UBE2N (ubiquitin conjugating enzyme E2 N)
- SORCS1 (sortilin related VPS10 domain containing receptor 1)
- E2F1 (E2F transcription factor 1)
- INO80 (INO80 complex ATPase subunit)
- PPARGC1A (PPARG coactivator 1 alpha)
- TCEANC2 (transcription elongation factor A N-terminal and central domain containing 2)
- RGS4 (regulator of G protein signaling 4)
- AAK1 (AP2 associated kinase 1)
- KDM3A (lysine demethylase 3A)
- ZFYVE28 (zinc finger FYVE-type containing 28)
- DGKI (diacylglycerol kinase iota)
- SHISA9 (shisa family member 9)
- NPFFR1 (neuropeptide FF receptor 1)
- ANKAR (ankyrin and armadillo repeat containing)

Predicted targets whose best site is 8mer (184):
ABCC12, ADAM23, AGO1, ALS2, AP3M1, ARHGEF15, ARHGEF4, ARID5B, ARL5B, BNC2, BPTF, C17orf47, C18orf32, C1QTNF7, C6orf62, CACNA2D2, CALCOCO2, CBX4, CCDC186, CCPG1, CD3G, CDH7, CDK12, CDV3, CNDP1,
CNOT7, COG5, COL6A6, COPS4, CPEB2, CREBZF, CREG2, DCAF7, DIO2, DOCK11, DOCK5, DRAM1, EFHC1, EIF3A, ELF3, ENAH, EPG5, ERI2, ESRRG, ETF1, EXOSC2, EXTL3, FAM120A, FAT3, FHDC1,
FHL5, FRAT1, FZD4, GCC1, GDF6, GDI2, GLIPR2, GNAS, GNG3, GRK3, GTF2I, HOOK3, HOXC10, HSD17B10, HSPA13, IER3IP1, IRAG1, KATNAL2, KCTD16, KMT5A, KTI12, L3MBTL1, LCOR, LIFR, LIN7A,
LUZP6, MAP2K4, MAPK1, MCM5, MEI4, MEX3C, MGAT5, MID2, MIDN, MIEN1, MON2, MORC1, MOSPD1, MPZL1, MRPS14, MTMR4, MTPN, MYNN, MYPN, NAALADL2, NABP1, NARF, NFIB, NHSL3, NR2F2,
NR4A3, NUBPL, NYNRIN, OIP5, OSBPL3, P2RY2, PAX5, PCBD2, PCDH1, PFAS, PHF20, PHF21A, PLCXD3, PLD5, PLXNB1, POMGNT1, PPP2R2A, PPTC7, PRDM16, PRPF4, PSD3, PSME4, PTPN3, PWWP2A, RAB9A,
RABGAP1L, RABGGTA, RAD23B, RAP2C, RDX, RET, RIMKLA, RIMKLB, RLIM, RNF214, RPUSD4, RRP15, SAR1B, SEMA4C, SGIP1, SH2B1, SLC7A14, SLC7A3, SMG1, SS18L2, STIM2, STMP1, STRN3, STT3B, SUDS3,
SV2B, SYDE1, TANC2, TBCEL, TFAM, TFCP2, TLL1, TM9SF3, TMPRSS11F, TNPO1, TPRG1, TRIM52, TRPC4AP, TSPAN3, TSPAN33, UBE2R2, URB1-DT, USP4, VMAC, WASF3, WNT2, XIAP, XPO7, YARS2, ZBTB6,
ZDHHC6, ZKSCAN4, ZNF32, ZNF451, ZNF462, ZNF471, ZNF710, ZNF827, ZRSR2P1
